Organism: Mus musculus
Source: MSigDB 2026.2.Mm, GO biological process

Members (38):
- Agtpbp1 (ATP/GTP binding protein 1)
- Arx (aristaless related homeobox)
- Ascl1 (achaete-scute family bHLH transcription factor 1)
- Atp2b2 (ATPase, Ca++ transporting, plasma membrane 2)
- Atp7a (ATPase, copper transporting, alpha polypeptide)
- Atxn2 (ataxin 2)
- Bcl11b (B cell leukemia/lymphoma 11B)
- Cacna1a (calcium channel, voltage-dependent, P/Q type, alpha 1A subunit)
- Cend1 (cell cycle exit and neuronal differentiation 1)
- Cntn2 (contactin 2)
- Dlx1 (distal-less homeobox 1)
- Dlx2 (distal-less homeobox 2)
- Drd1 (dopamine receptor D1)
- Drd2 (dopamine receptor D2)
- Faim2 (Fas apoptotic inhibitory molecule 2)
- Fezf2 (Fez family zinc finger 2)
- Foxp2 (forkhead box P2)
- Gata2 (GATA binding protein 2)
- Helt (helt bHLH transcription factor)
- Herc1 (HECT and RLD domain containing E3 ubiquitin protein ligase family member 1)
- Inhba (inhibin beta-A)
- Ldb1 (LIM domain binding 1)
- Lhx1 (LIM homeobox protein 1)
- Lhx5 (LIM homeobox protein 5)
- Lhx6 (LIM homeobox protein 6)
- Nkx2-1 (NK2 homeobox 1)
- Prdm13 (PR domain containing 13)
- Psap (prosaposin)
- Rac1 (Rac family small GTPase 1)
- Rac3 (Rac family small GTPase 3)
- Rora (RAR-related orphan receptor alpha)
- Shank3 (SH3 and multiple ankyrin repeat domains 3)
- Skor2 (SKI family transcriptional corepressor 2)
- Slc25a46 (solute carrier family 25, member 46)
- Ttc21b (tetratricopeptide repeat domain 21B)
- Ttll1 (tubulin tyrosine ligase-like 1)
- Ulk4 (unc-51-like kinase 4)
- Zswim6 (zinc finger SWIM-type containing 6)

Gene set: GOBP_GABAERGIC_NEURON_DIFFERENTIATION
GABAergic neuron differentiation
Exact source: GO:0097154
